Organism: Homo sapiens
Source: Harmonizome dataset CTD Gene-Chemical Interactions
Set type: chemical
Association: gene-chemical associations by manual literature curation
Measurement: association by literature curation

Genes (8):
- IL4 (interleukin 4)
- MPO (myeloperoxidase)
- IL5 (interleukin 5)
- TRPA1 (transient receptor potential cation channel subfamily A member 1)
- CXCL1 (C-X-C motif chemokine ligand 1)
- IL13 (interleukin 13)
- TAC1 (tachykinin precursor 1)
- TNF (tumor necrosis factor)

Gene list: 2-(1,3-dimethyl-2,6-dioxo-1,2,3,6-tetrahydro-7H-purin-7-yl)-N-(4-isopropylphenyl)acetamide
Link: http://ctdbase.org/detail.go?type=chem&acc=C552888
